Organism: Drosophila melanogaster
Source: Gene Ontology annotations
Aspect: biological process
Evidence codes: TAS traceable author statement

Genes annotated directly (1):
- 5-HT7 (5-hydroxytryptamine (serotonin) receptor 7): involved in, TAS PMID:11282322

GO term: adenylate cyclase-activating serotonin receptor signaling pathway
An adenylate cyclase-activating G protein-coupled receptor signaling pathway initiated by serotonin binding to its receptor, and ending with the regulation of a downstream cellular process.
Identifier: GO:0007192
Synonyms: serotonin receptor, adenylyl cyclase activating pathway
Parent terms: is a adenylate cyclase-activating G protein-coupled receptor signaling pathway; is a serotonin receptor signaling pathway
